Relations of Homo sapiens CACNB4 in curated interaction databases, through Pathway Commons

CACNB4 interacts with CACNA1A (BioGRID/HPRD) [PMID 9442082, 10212211]; CACNB3 (IntAct/BioGRID) [PMID 28514442, 33961781]; CBX3 (BioGRID) [PMID 21220418]; CCDC102B (IntAct/BioGRID) [PMID 32296183]; COLGALT2 (IntAct/BioGRID) [PMID 28514442, 33961781]; CTBP2 (IntAct/BioGRID) [PMID 32296183]; EFHC2 (IntAct/BioGRID) [PMID 25910212, 32296183]; FASLG (IntAct/BioGRID) [PMID 19807924]; IDE (BioGRID) [PMID 33961781]; MAP1A (IntAct/HPRD) [PMID 16525042]; MED31 (IntAct/BioGRID/HPRD) [PMID 16169070]; PTN (IntAct/BioGRID/HPRD) [PMID 16169070]; REM1 (HPRD) [PMID 14623965]; SYT1 (IntAct/HPRD) [PMID 16525042]; TBL3 (IntAct/BioGRID/HPRD) [PMID 16169070]; TRO (IntAct) [PMID 16525042].